microRNA set: NOG
Species: Homo sapiens
Database: miEAA, miRTarBase mature

microRNAs (1):
- hsa-miR-200c-3p
